M.vlpp
Caenorhabditis elegans, WormBase anatomy annotations

Post-embryonic cell of pedigree M.vlpp.

Identifier: WBbt:0007190
Parent terms: is a post-embryonic cell; is a VML muscle; is a body wall muscle cell from M lineage

Genes expressed here (4):
- fozi-1 (Formin-homology and zinc finger domains protein 1): WBPaper00028855
- hlh-8 (Twist-related protein): WBPaper00003174
- lin-12 (lin-12/Notch intracellular domain): WBPaper00002277
- unc-130 (Forkhead box protein unc-130): WBPaper00053366
